Organism: Homo sapiens
Source: Harmonizome dataset PFOCR Pathway Figure Associations 2023
Set type: pathway

Genes (13):
- TRAF6 (TNF receptor associated factor 6)
- TLR9 (toll like receptor 9)
- TLR4 (toll like receptor 4)
- TLR5 (toll like receptor 5)
- TIFA (TRAF interacting protein with forkhead associated domain)
- TLR10 (toll like receptor 10)
- TLR8 (toll like receptor 8)
- TLR2 (toll like receptor 2)
- MYD88 (MYD88 innate immune signal transduction adaptor)
- TLR7 (toll like receptor 7)
- IRAK1 (interleukin 1 receptor associated kinase 1)
- TLR6 (toll like receptor 6)
- TLR1 (toll like receptor 1)

Set: PMC2634968__F7
Identification of Potential Pathway Mediation Targets in Toll-like Receptor Signaling (Pathway Figure Optical Character Recognition, )
Study: PMC2634968
Link: https://pfocr.wikipathways.org/figures/PMC2634968__F7.html
